ARHGAP5-AS1 (ARHGAP5 antisense RNA 1 (head to head))
Homo sapiens, LncTarD

Targets, other relation (1):
- SMAD7 (SMAD family member 7): Breast cancer, interact with protein, cell migration(-); PMID 34370213
